hereditary spastic paraplegia 2
Caenorhabditis elegans, Alliance of Genome Resources disease annotations

A hereditary spastic paraplegia that has material basis in mutation in the PLP1 gene on chromosome Xq22.2.

Identifier: DOID:0110773
Synonyms: spastic paraplegia 2; spastic paraplegia type 2; SPG2; SPPX2; X-linked spastic paraplegia 2
Parent terms: is a X-linked recessive disease; is a hereditary spastic paraplegia
Evidence codes: IEA electronic annotation

Associated genes (1):
- nmgp-1 (Neuronal Membrane GlycoProtein): implicated via orthology, IEA based on PLP1 (Hsa), Plp1 (Mmu)
